# FAM193A

Organism: Homo sapiens
Source: miEAA, miRTarBase mature

microRNAs (25):
hsa-miR-29a-3p, hsa-miR-637, hsa-miR-3180-3p, hsa-miR-6090, hsa-miR-129-2-3p, hsa-miR-6741-3p, hsa-miR-326, hsa-miR-29c-3p, hsa-miR-760, hsa-miR-3180, hsa-miR-3196, hsa-miR-6816-5p, hsa-miR-31-5p, hsa-miR-330-5p, hsa-miR-29b-3p, hsa-miR-129-1-3p, hsa-miR-212-5p, hsa-miR-8089, hsa-miR-26b-5p, hsa-miR-182-5p, hsa-miR-6856-3p, hsa-miR-6809-5p, hsa-miR-4667-5p, hsa-miR-7155-5p, hsa-miR-4700-5p
